Organism: Caenorhabditis elegans
Source: Alliance of Genome Resources disease annotations
Evidence codes: IEA electronic annotation

Associated genes (1):
- enol-1 (Enolase): implicated via orthology, IEA based on ENO3 (Hsa)

Disease: glycogen storage disease XIII
A glycogen storage disease that has material basis in homozygous or compound heterozygous mutation in the ENO3 gene, which encodes beta-enolase, on chromosome 17p13.
Identifier: DOID:0061288
Synonyms: ENO3-RELATED CONDITION; Enolase 3 Deficiency; Enolase-Beta Deficiency; GLYCOGEN STORAGE DISEASE DUE TO MUSCLE BETA-ENOLASE DEFICIENCY; GSD13; GSD XIII
Parent terms: is a autosomal recessive disease; is a glycogen storage disease
